# ABprppp

Organism: Caenorhabditis elegans
Source: Alliance of Genome Resources curated wild-type expression

embryonic cell

Genes expressed here (4):
- egl-18 (Putative transcription factor egl-18): (Nematoda Life Stage, in situ reporter) PMID:11532911
- elt-6 (Transcription factor elt-6): (Nematoda Life Stage, in situ reporter) PMID:11532911
- ten-1 (EGF-like domain-containing protein;Teneurin-1;Tox-GHH domain-containing protein): (Nematoda Life Stage, in situ reporter) PMID:15936327
- ceh-13 (Homeobox protein ceh-13): (Nematoda Life Stage, immunohistochemistry) PMID:9334268; (Nematoda Life Stage, immunohistochemistry) PMID:10068646

Identifier: WBbt:0006158
Parent terms: is a embryonic cell
